BUD23 (Homo sapiens): relations recorded in curated interaction databases

BUD23 interacts with APEX1 (BioGRID) [PMID 28986522]; BYSL (BioGRID) [PMID 35271311]; CCAR1 (BioGRID) [PMID 35271311]; CUL3 (IntAct/BioGRID) [PMID 21145461]; DCAF15 (BioGRID) [PMID 31452512]; EP300 (BioGRID) [PMID 33742100]; FEN1 (BioGRID) [PMID 26344197]; FOS (IntAct) [PMID 20195357]; FOXA1 (BioGRID) [PMID 27926873, 30572598]; FZR1 (BioGRID) [PMID 33306668]; H2AC21 (IntAct/BioGRID) [PMID 26186194, 28514442]; HNF4A (BIND) [PMID 14988562]; HNRNPH1 (BioGRID) [PMID 26760575]; KIF2A (BioGRID) [PMID 26344197]; KLF16 (IntAct/BioGRID) [PMID 35140242]; KLF8 (IntAct/BioGRID) [PMID 35140242]; MAX (BIND) [PMID 12808131]; MYC (BIND/BioGRID) [PMID 12808131, 29467282, 36424410]; NMD3 (BioGRID) [PMID 26344197]; NOP14 (BioGRID) [PMID 35271311]; NPM1 (IntAct/BioGRID) [PMID 26496610]; OAS1 (BioGRID) [PMID 21988832]; ONECUT1 (BIND) [PMID 14988562]; PHLPP1 (BioGRID) [PMID 22939629]; PKN1 (BioGRID) [PMID 21988832].
BUD23 interacts with PPIP5K1 (BioGRID) [PMID 22939629]; PRKAB1 (IntAct) [PMID 17353931]; RAF1 (BioGRID) [PMID 36244648]; RARA (BioGRID) [PMID 26496610]; REM1 (BioGRID) [PMID 22939629]; RPS6KB2 (BioGRID) [PMID 25324306]; SLX9 (BioGRID) [PMID 35271311]; SQSTM1 (BioGRID) [PMID 33545068]; TAF1 (BIND) [PMID 12808131]; THOC2 (BioGRID) [PMID 22939629]; TRIM25 (BioGRID) [PMID 29117863]; TRIM28 (BioGRID) [PMID 29955894]; TRIM67 (BioGRID) [PMID 36215168]; TRMT112 (IntAct/BioGRID) [PMID 25851604, 26186194, 26472760, 28514442, 32296183, 33961781 and 1 more]; TSR1 (BioGRID) [PMID 35271311]; UBE2O (IntAct/BioGRID) [PMID 26186194, 28514442, 33961781, 34921745, 35271311, 36273042]; VCP (BioGRID) [PMID 21988832]; WDR74 (BioGRID) [PMID 22939629]; ZMYM3 (BioGRID) [PMID 22939629]; ZRANB1 (BioGRID) [PMID 35944360].
BUD23 is affected by S-adenosyl-L-methionine zwitterion (IntAct) [PMID 14681455, 25851604, 26214185, 34948388].
BUD23 is in a complex with TRMT112 (IntAct) [PMID 14681455, 25851604, 26214185, 34948388].